# UBTF (upstream binding transcription factor) (part 4 of 4)

Organism: Homo sapiens
Source: TFLink, small- and large-scale evidence

Targets, continued:
SLC16A1, SLC16A11, SLC16A12, SLC16A13, SLC16A14, SLC16A2, SLC16A3, SLC16A5, SLC16A6, SLC16A9, SLC17A2, SLC17A5, SLC17A7, SLC17A9, SLC18A3, SLC18B1, SLC19A2, SLC1A2, SLC1A3, SLC1A4, SLC1A5, SLC20A1, SLC20A2, SLC22A15, SLC22A17,
SLC22A23, SLC22A4, SLC22A5, SLC22A8, SLC23A1, SLC24A1, SLC24A4, SLC25A1, SLC25A10, SLC25A11, SLC25A12, SLC25A13, SLC25A14, SLC25A15, SLC25A16, SLC25A17, SLC25A19, SLC25A20, SLC25A21, SLC25A22, SLC25A23, SLC25A24, SLC25A25, SLC25A26, SLC25A28,
SLC25A29, SLC25A32, SLC25A33, SLC25A35, SLC25A36, SLC25A37, SLC25A38, SLC25A39, SLC25A4, SLC25A40, SLC25A42, SLC25A43, SLC25A44, SLC25A45, SLC25A46, SLC25A48, SLC25A5, SLC25A51, SLC26A1, SLC26A11, SLC26A2, SLC26A5, SLC26A6, SLC27A2, SLC27A3,
SLC27A4, SLC27A5, SLC27A6, SLC29A1, SLC29A2, SLC29A3, SLC29A4, SLC2A1, SLC2A10, SLC2A11, SLC2A13, SLC2A4, SLC2A4RG, SLC2A6, SLC2A8, SLC30A1, SLC30A2, SLC30A3, SLC30A4, SLC30A5, SLC30A6, SLC30A7, SLC31A1, SLC31A2, SLC33A1,
SLC33A2, SLC34A1, SLC35A3, SLC35A4, SLC35A5, SLC35B1, SLC35B2, SLC35B3, SLC35B4, SLC35C1, SLC35D1, SLC35D2, SLC35D4, SLC35E1, SLC35E2A, SLC35E2B, SLC35E3, SLC35E4, SLC35F2, SLC35F3, SLC35F5, SLC35G1, SLC35G6, SLC35H1, SLC36A1,
SLC36A4, SLC37A1, SLC37A2, SLC38A10, SLC38A12, SLC38A2, SLC38A3, SLC38A6, SLC38A7, SLC38A8, SLC39A1, SLC39A10, SLC39A11, SLC39A13, SLC39A14, SLC39A3, SLC39A4, SLC39A6, SLC39A7, SLC39A9, SLC3A2, SLC40A1, SLC41A3, SLC43A1, SLC43A2,
SLC43A3, SLC44A1, SLC44A2, SLC44A3, SLC45A4, SLC46A3, SLC48A1, SLC49A3, SLC49A4, SLC4A10, SLC4A11, SLC4A1AP, SLC4A8, SLC50A1, SLC52A2, SLC5A11, SLC5A3, SLC5A5, SLC5A6, SLC60A1, SLC60A2, SLC61A1, SLC66A1, SLC66A1LP, SLC66A2,
SLC66A3, SLC67A1, SLC67A2, SLC68A1, SLC6A12, SLC6A17, SLC6A19, SLC6A2, SLC6A4, SLC6A6, SLC6A8, SLC6A9, SLC71A1, SLC71A2, SLC75A1, SLC7A1, SLC7A11, SLC7A2, SLC7A4, SLC7A5, SLC7A6, SLC7A6OS, SLC7A7, SLC8A1, SLC8A3,
SLC8B1, SLC9A1, SLC9A2, SLC9A5, SLC9A6, SLC9A7, SLC9A8, SLC9B1, SLC9B2, SLC9D1, SLCO2A1, SLCO2B1, SLCO3A1, SLCO4A1, SLCO4C1, SLCO5A1, SLF1, SLF2, SLFN11, SLFN12, SLFN12L, SLFN13, SLFN5, SLIRP, SLIRP-OT1,
SLIT3, SLITRK5, SLK, SLMAP, SLTM, SLU7, SLX4, SLX4IP, SLX9, SMAD1, SMAD2, SMAD3, SMAD5, SMAD6, SMAD7, SMAD9, SMAGP, SMAP1, SMAP2, SMARCA2, SMARCA4, SMARCB1, SMARCC1, SMARCC2, SMARCD1,
SMARCD2, SMARCD3, SMARCE1, SMC2, SMC3, SMC5, SMC6, SMCHD1, SMCO4, SMCR8, SMDT1, SMG5, SMG6, SMG7, SMG8, SMG9, SMIM1, SMIM10, SMIM10L1, SMIM10L2A, SMIM10L2B, SMIM12, SMIM13, SMIM14, SMIM15,
SMIM19, SMIM20, SMIM22, SMIM24, SMIM26, SMIM29, SMIM3, SMIM30, SMIM33, SMIM38, SMIM43, SMIM5, SMIM7, SMIM8, SMKR1, SMNDC1, SMO, SMOC1, SMOX, SMPD1, SMPD2, SMPD3, SMS, SMTN, SMU1,
SMUG1, SMURF2, SMYD2, SMYD3, SMYD4, SMYD5, SNAI1, SNAI2, SNAI3, SNAP23, SNAP25, SNAP29, SNAP47, SNAP91, SNAPC1, SNAPC2, SNAPC3, SNAPC5, SNAPIN, SNCA, SNCAIP, SNCB, SNCG, SND1, SNED1,
SNF8, SNIP1, SNN, SNPH, SNRK, SNRNP200, SNRNP25, SNRNP27, SNRNP35, SNRNP40, SNRNP48, SNRNP70, SNRPA, SNRPA1, SNRPB, SNRPB2, SNRPC, SNRPD1, SNRPD2, SNRPD3, SNRPE, SNRPF, SNRPG, SNTA1, SNTB1,
SNTB2, SNTG1, SNU13, SNX1, SNX10, SNX11, SNX13, SNX14, SNX15, SNX16, SNX17, SNX18, SNX19, SNX21, SNX22, SNX24, SNX25, SNX29, SNX3, SNX30, SNX31, SNX33, SNX4, SNX5, SNX6,
SNX7, SNX8, SNX9, SOAT1, SOBP, SOCS1, SOCS2, SOCS3, SOCS4, SOCS5, SOCS6, SOCS7, SOD1, SOD2, SOHLH2, SON, SORBS1, SORBS2, SORBS3, SORCS2, SORD, SORL1, SORT1, SOS1, SOS2,
SOST, SOWAHA, SOWAHB, SOWAHC, SOWAHD, SOX10, SOX12, SOX13, SOX15, SOX17, SOX18, SOX21, SOX6, SOX7, SOX8, SP110, SP140L, SP2, SP3, SP4, SP5, SP7, SP9, SPA17, SPACA5,
SPACA6, SPACA9, SPAG1, SPAG16, SPAG4, SPAG5, SPAG7, SPAG9, SPARC, SPAST, SPATA1, SPATA13, SPATA17, SPATA18, SPATA2, SPATA20, SPATA2L, SPATA32, SPATA33, SPATA6, SPATA7, SPATS1, SPATS2, SPC24, SPCS1,
SPCS2, SPCS3, SPDL1, SPDYA, SPDYC, SPECC1, SPECC1L, SPEF2, SPEN, SPESP1, SPG11, SPG7, SPHK1, SPHK2, SPI1, SPICE1, SPIN1, SPIN2B, SPIN4, SPINDOC, SPINT1, SPINT2, SPIRE2, SPMIP4, SPMIP8,
SPN, SPNS2, SPOCK1, SPOCK3, SPON1, SPOP, SPOPL, SPOUT1, SPPL2A, SPPL2B, SPPL3, SPR, SPRED1, SPRED2, SPRED3, SPRING, SPRTN, SPRY2, SPRY4, SPRYD3, SPRYD4, SPRYD7, SPSB1, SPSB2, SPTAN1,
SPTB, SPTBN1, SPTBN2, SPTBN4, SPTBN5, SPTLC1, SPTLC2, SPTSSB, SPTY2D1, SPX, SQLE, SQSTM1, SRA1, SRBD1, SRC, SRCAP, SRCIN1, SRD5A1, SRD5A3, SREBF1, SREBF2, SREK1, SREK1IP1, SRF, SRFBP1,
SRGAP1, SRGAP2, SRGAP2B, SRGAP2C, SRGAP3, SRI, SRM, SRMS, SRP14, SRP19, SRP54, SRP68, SRP9, SRPK1, SRPK2, SRPRB, SRPX, SRR, SRRD, SRRM1, SRRM2, SRRM3, SRRM4, SRRM5, SRRT,
SRSF1, SRSF10, SRSF11, SRSF2, SRSF3, SRSF4, SRSF5, SRSF6, SRSF7, SRSF8, SRSF9, SRXN1, SS18, SS18L1, SS18L2, SSB, SSBP1, SSBP2, SSBP3, SSBP4, SSC4D, SSC5D, SSH1, SSH2, SSH3,
SSMEM1, SSNA1, SSPN, SSPOP, SSR2, SSR3, SSRP1, SST, SSU72, SSX2IP, ST13, ST20, ST3GAL1, ST3GAL2, ST3GAL4, ST3GAL5, ST3GAL6, ST6GAL1, ST6GALNAC1, ST6GALNAC2, ST6GALNAC4, ST6GALNAC6, ST7, ST7L, ST8SIA1,
ST8SIA2, ST8SIA6, STAB1, STAC, STAG1, STAG2, STAG3, STAM, STAM2, STAP2, STARD10, STARD3, STARD3NL, STARD4, STARD5, STARD6, STARD7, STARD8, STARD9, STAT1, STAT2, STAT3, STAT5A, STAT5B, STAU1,
STAU2, STEAP1, STEAP1B, STEAP2, STEAP3, STIL, STIM1, STIM2, STIMATE, STIMATE-MUSTN1, STING1, STIP1, STK10, STK11, STK11IP, STK16, STK17A, STK17B, STK24, STK26, STK3, STK32A, STK32B, STK32C, STK35,
STK38, STK38L, STK4, STK40, STKLD1, STMN1, STMN3, STMP1, STN1, STOM, STOML1, STOML2, STON1, STON2, STOX1, STOX2, STPG1, STRA6, STRADA, STRADB, STRAP, STRBP, STRIP1, STRIP2, STRN,
STRN3, STRN4, STT3A, STT3B, STUB1, STUM, STX10, STX11, STX12, STX16, STX16-NPEPL1, STX18, STX1A, STX2, STX7, STX8, STXBP1, STXBP2, STXBP3, STXBP5, STYK1, STYX, STYXL1, SUB1, SUCLA2,
SUCLG1, SUCLG2, SUCO, SUDS3, SUFU, SUGCT, SUGP1, SUGT1, SULF1, SULF2, SULT1A1, SULT6B1, SUMF1, SUMF2, SUMO2, SUN1, SUN2, SUPT16H, SUPT20H, SUPT3H, SUPT5H, SUPT6H, SUPT7L, SUPV3L1, SURF2,
SURF4, SUSD1, SUSD4, SUSD5, SUSD6, SUV39H1, SUV39H2, SV2A, SV2B, SV2C, SVBP, SVIL, SVIP, SWI5, SWT1, SYAP1, SYBU, SYCE1L, SYCE2, SYCE3, SYCN, SYCP2, SYCP2L, SYDE1, SYDE2,
SYK, SYMPK, SYN1, SYN2, SYN3, SYNCRIP, SYNDIG1, SYNE1, SYNE2, SYNE4, SYNGAP1, SYNGR2, SYNGR4, SYNJ1, SYNJ2, SYNM, SYNPO, SYNPO2, SYNRG, SYP, SYPL1, SYPL2, SYS1, SYS1-DBNDD2, SYT10,
SYT11, SYT14, SYT17, SYT5, SYT6, SYT7, SYT8, SYTL1, SYTL2, SYTL3, SYVN1, SZRD1, SZT2, TAB1, TAB2, TAB3, TACC1, TACC2, TACC3, TACO1, TADA1, TADA2B, TADA3, TAF10, TAF11,
TAF12, TAF13, TAF15, TAF1B, TAF1C, TAF1D, TAF2, TAF3, TAF4, TAF4B, TAF5, TAF5L, TAF6L, TAF8, TAF9, TAFA2, TAFA3, TAFAZZIN, TAGLN, TAGLN3, TAL1, TALDO1, TAMM41, TANC1, TANGO2,
TANGO6, TANK, TAOK1, TAOK2, TAOK3, TAP1, TAP2, TAPBP, TAPT1, TARBP1, TARBP2, TARDBP, TARS1, TARS2, TAS1R1, TAS2R14, TASOR2, TASP1, TATDN1, TATDN3, TAX1BP3, TBC1D1, TBC1D10A, TBC1D10B, TBC1D12,
TBC1D13, TBC1D14, TBC1D16, TBC1D17, TBC1D19, TBC1D2, TBC1D20, TBC1D22B, TBC1D23, TBC1D24, TBC1D25, TBC1D2B, TBC1D30, TBC1D31, TBC1D4, TBC1D5, TBC1D7, TBC1D8, TBC1D9, TBC1D9B, TBCB, TBCC, TBCD, TBCE, TBCEL,
TBCK, TBK1, TBL2, TBL3, TBP, TBPL1, TBR1, TBX1, TBX18, TBX2, TBX21, TBX3, TBX4, TBX5, TBX6, TBXA2R, TBXAS1, TBXT, TCAF1, TCAIM, TCAP, TCEA1, TCEA2, TCEAL4, TCEANC,
TCEANC2, TCERG1, TCERG1L, TCF12, TCF19, TCF25, TCF3, TCF4, TCF7, TCF7L1, TCF7L2, TCFL5, TCHP, TCIRG1, TCN2, TCOF1, TCP1, TCP11, TCP11L1, TCP11L2, TCTA, TCTN1, TCTN2, TCTN3, TDG,
TDH, TDP1, TDP2, TDRD10, TDRD3, TDRD7, TDRKH, TDRP, TEAD1, TEAD2, TEAD3, TEAD4, TEC, TECPR1, TECPR2, TECR, TEDC1, TEDC2, TEF, TEFM, TELO2, TEN1, TENM2, TENM3, TENT2,
TENT4A, TENT4B, TENT5A, TENT5B, TENT5C, TEP1, TEPSIN, TERF1, TERF2, TERF2IP, TERT, TES, TESC, TESK1, TESK2, TESMIN, TESPA1, TET1, TET2, TET3, TEX10, TEX11, TEX14, TEX22, TEX261,
TEX264, TEX30, TEX38, TEX9, TFAM, TFAP2A, TFAP2C, TFAP2E, TFAP4, TFB1M, TFB2M, TFCP2, TFCP2L1, TFDP1, TFDP2, TFE3, TFEB, TFF1, TFG, TFIP11, TFPI2, TFR2, TGDS, TGFA, TGFB1,
TGFB1I1, TGFB2, TGFBI, TGFBR2, TGFBR3, TGFBR3L, TGFBRAP1, TGIF1, TGIF2, TGIF2-RAB5IF, TGM2, TGS1, THADA, THAP1, THAP10, THAP11, THAP12, THAP2, THAP3, THAP4, THAP5, THAP6, THAP7, THAP8, THAP9,
THBD, THBS1, THBS3, THBS4, THEM4, THEM6, THOC1, THOC2, THOC5, THOC6, THOC7, THOP1, THPO, THRAP3, THRB, THRSP, THSD1, THSD4, THSD8, THTPA, THUMPD1, THUMPD3, THYN1, TIA1, TIAL1,
TICAM1, TICAM2, TICRR, TIFA, TIGD1, TIGD2, TIGD4, TIGD5, TIGD6, TIGD7, TIGIT, TIMCC, TIMELESS, TIMM10, TIMM10B, TIMM17A, TIMM22, TIMM23, TIMM23B, TIMM29, TIMM50, TIMM8B, TIMM9, TIMMDC1, TIMP1,
TINCR, TINF2, TIPARP, TIPE1, TIPE3, TIPIN, TIPRL, TIRAP, TJAP1, TJP1, TJP2, TK1, TK2, TKFC, TKT, TLCD1, TLCD2, TLCD3A, TLCD3B, TLCD4, TLCD4-RWDD3, TLDC2, TLE1, TLE2, TLE3,
TLE5, TLE6, TLE7, TLK2, TLL1, TLL2, TLN1, TLN2, TLNRD1, TLR4, TLR5, TLX2, TM2D1, TM2D2, TM2D3, TM4SF1, TM4SF19, TM6SF1, TM7SF2, TM7SF3, TM9SF1, TM9SF3, TM9SF4, TMA16, TMA7,
TMBIM1, TMBIM4, TMBIM6, TMC4, TMC6, TMC7, TMC8, TMCC1, TMCC2, TMCC3, TMCO1, TMCO4, TMCO6, TMED1, TMED10, TMED2, TMED3, TMED4, TMED5, TMED7, TMED8, TMED9, TMEFF2, TMEM101, TMEM105,
TMEM106A, TMEM106B, TMEM106C, TMEM107, TMEM11, TMEM116, TMEM117, TMEM120A, TMEM120B, TMEM121, TMEM121B, TMEM123, TMEM126A, TMEM126B, TMEM127, TMEM128, TMEM129, TMEM130, TMEM131, TMEM131L, TMEM132A, TMEM132B, TMEM134, TMEM135, TMEM138,
TMEM143, TMEM144, TMEM145, TMEM147, TMEM14A, TMEM14B, TMEM14C, TMEM150A, TMEM150C, TMEM154, TMEM158, TMEM160, TMEM164, TMEM165, TMEM167A, TMEM167B, TMEM168, TMEM17, TMEM170A, TMEM170B, TMEM171, TMEM175, TMEM177, TMEM178B, TMEM179B,
TMEM18, TMEM181, TMEM182, TMEM183A, TMEM184B, TMEM184C, TMEM185B, TMEM187, TMEM192, TMEM196, TMEM198, TMEM200A, TMEM200B, TMEM201, TMEM203, TMEM205, TMEM208, TMEM209, TMEM214, TMEM216, TMEM217, TMEM219, TMEM220, TMEM221, TMEM222,
TMEM223, TMEM229B, TMEM230, TMEM231, TMEM232, TMEM234, TMEM235, TMEM237, TMEM238, TMEM242, TMEM243, TMEM245, TMEM247, TMEM248, TMEM25, TMEM250, TMEM253, TMEM254, TMEM255A, TMEM255B, TMEM256, TMEM256-PLSCR3, TMEM258, TMEM259, TMEM263,
TMEM266, TMEM267, TMEM268, TMEM33, TMEM35B, TMEM37, TMEM38A, TMEM38B, TMEM39A, TMEM39B, TMEM40, TMEM41A, TMEM41B, TMEM42, TMEM43, TMEM44, TMEM45A, TMEM50A, TMEM50B, TMEM51, TMEM52, TMEM54, TMEM59, TMEM60, TMEM61,
TMEM62, TMEM63A, TMEM63B, TMEM64, TMEM65, TMEM67, TMEM68, TMEM69, TMEM70, TMEM72, TMEM74B, TMEM79, TMEM80, TMEM82, TMEM87A, TMEM87B, TMEM8B, TMEM91, TMEM94, TMEM97, TMEM98, TMEM9B, TMF1, TMIE, TMOD1,
TMOD2, TMPO, TMPPE, TMPRSS11B, TMPRSS2, TMSB10, TMSB15A, TMSB15B, TMSB4X, TMT1B, TMTC1, TMTC2, TMTC3, TMTC4, TMUB1, TMUB2, TMX2, TMX3, TMX4, TNC, TNFAIP1, TNFAIP2, TNFAIP3, TNFAIP8, TNFRSF10A,
TNFRSF10B, TNFRSF10D, TNFRSF11A, TNFRSF11B, TNFRSF12A, TNFRSF13C, TNFRSF18, TNFRSF19, TNFRSF1A, TNFRSF1B, TNFRSF21, TNFRSF25, TNFRSF4, TNFRSF8, TNFSF12, TNFSF9, TNIK, TNIP1, TNIP2, TNK1, TNK2, TNKS, TNKS2, TNNC2, TNNI2,
TNNI3, TNNT3, TNPO1, TNPO2, TNPO3, TNRC18, TNRC6A, TNRC6C, TNS1, TNS2, TNS3, TOB1, TOB2, TOE1, TOGARAM1, TOLLIP, TOM1, TOM1L1, TOMM20, TOMM20L, TOMM22, TOMM34, TOMM40L, TOMM5, TOMM6,
TOMM7, TONSL, TOP1, TOP1MT, TOP2A, TOP2B, TOP3A, TOP3B, TOP6BL, TOPBP1, TOR1A, TOR1AIP1, TOR1AIP2, TOR1B, TOR2A, TOR4A, TOX, TP53, TP53BP1, TP53BP2, TP53I11, TP53I13, TP53I3, TP53INP1, TP53INP2,
TP53RK, TP73, TPBG, TPBGL, TPCN1, TPCN2, TPD52, TPD52L2, TPGS1, TPGS2, TPI1, TPK1, TPM1, TPM2, TPM3, TPM4, TPMT, TPP2, TPPP, TPPP3, TPR, TPRA1, TPRG1L, TPRKB, TPRN,
TPT1, TPX2, TRA2A, TRA2B, TRABD, TRABD2B, TRADD, TRAF1, TRAF2, TRAF3, TRAF3IP2, TRAF4, TRAF5, TRAF6, TRAF7, TRAFD1, TRAIP, TRAK1, TRAK2, TRAM1, TRAM2, TRAP1, TRAPPC1, TRAPPC10, TRAPPC11,
TRAPPC12, TRAPPC13, TRAPPC14, TRAPPC2, TRAPPC2B, TRAPPC2L, TRAPPC3, TRAPPC4, TRAPPC6A, TRAPPC6B, TRAPPC8, TRBJ2-3, TRBJ2-4, TRBJ2-5, TRBJ2-6, TRBJ2-7, TRBV13, TRDMT1, TREM1, TREML2, TRERF1, TREX1, TRGV8, TRHDE, TRIAP1,
TRIB1, TRIB2, TRIB3, TRIL, TRIM11, TRIM13, TRIM14, TRIM17, TRIM2, TRIM21, TRIM23, TRIM24, TRIM25, TRIM26, TRIM27, TRIM28, TRIM29, TRIM3, TRIM32, TRIM33, TRIM35, TRIM36, TRIM37, TRIM39, TRIM4,
TRIM41, TRIM44, TRIM45, TRIM46, TRIM47, TRIM5, TRIM52, TRIM56, TRIM58, TRIM59, TRIM6-TRIM34, TRIM63, TRIM65, TRIM66, TRIM67, TRIM68, TRIM69, TRIM7, TRIM71, TRIM8, TRIM9, TRIO, TRIOBP, TRIP10, TRIP11,
TRIP12, TRIP13, TRIP4, TRIP6, TRIQK, TRIR, TRMT1, TRMT10B, TRMT10C, TRMT11, TRMT112, TRMT13, TRMT1L, TRMT2A, TRMT44, TRMT5, TRMT6, TRMT61A, TRMT61B, TRMT9B, TRMU, TRNAU1AP, TRNP1, TRNT1, TROAP,
TRPA1, TRPC1, TRPC3, TRPC4AP, TRPC6, TRPM3, TRPM4, TRPM7, TRPS1, TRPT1, TRPV2, TRPV4, TRUB1, TRUB2, TSACC, TSC1, TSC2, TSC22D1, TSC22D2, TSC22D3, TSC22D4, TSEN15, TSEN2, TSEN34, TSEN54,
TSG101, TSGA10, TSHR, TSHZ1, TSHZ3, TSKU, TSLIG1, TSLIG3A, TSLIG3B, TSLIG3C, TSLP, TSN, TSNARE1, TSNAX, TSNAX-DISC1, TSNAXIP1, TSPAN1, TSPAN10, TSPAN11, TSPAN12, TSPAN13, TSPAN14, TSPAN15, TSPAN17, TSPAN18,
TSPAN2, TSPAN3, TSPAN31, TSPAN32, TSPAN33, TSPAN4, TSPAN5, TSPAN6, TSPAN9, TSPEAR, TSPO, TSPYL1, TSPYL2, TSR1, TSR2, TSR3, TSSC4, TSSK3, TSSK6, TST, TSTD2, TSTD3P, TTBK2, TTC1, TTC12,
TTC13, TTC14, TTC16, TTC17, TTC19, TTC21A, TTC21B, TTC22, TTC23, TTC27, TTC29, TTC3, TTC31, TTC32, TTC33, TTC34, TTC38, TTC39A, TTC39B, TTC39C, TTC4, TTC6, TTC7A, TTC7B, TTC8,
TTC9, TTC9B, TTC9C, TTF2, TTI1, TTI2, TTL, TTLL1, TTLL10, TTLL11, TTLL12, TTLL13, TTLL3, TTLL4, TTLL5, TTLL7, TTLL9, TTPA, TTPAL, TTYH1, TTYH2, TTYH3, TUB, TUBA1A, TUBA1B,
TUBA1C, TUBA4A, TUBA8, TUBAL3, TUBB, TUBB1, TUBB2A, TUBB2B, TUBB4A, TUBB4B, TUBB6, TUBB8, TUBD1, TUBE1, TUBG1, TUBG2, TUBGCP3, TUBGCP4, TUBGCP5, TUFM, TULP2, TULP3, TULP4, TUSC1, TUSC2,
TUSC3, TUT1, TUT4, TUT7, TVP23B, TVP23C, TWF1, TWF2, TWIST1, TWIST2, TWNK, TWSG1, TXLNA, TXLNG, TXN, TXNDC11, TXNDC12, TXNDC15, TXNDC16, TXNDC17, TXNDC2, TXNDC5, TXNDC9, TXNIP, TXNL1,
TXNL4A, TXNL4B, TXNRD1, TXNRD2, TYK2, TYMP, TYMS, TYRO3, TYROBP, TYSND1, TYW1, TYW1B, TYW2, TYW3, TYW5, TZMP1, U2AF1L4, U2AF2, U2SURP, UAP1, UAP1L1, UBA1, UBA2, UBA3, UBA5,
UBA52, UBA6, UBA7, UBAC1, UBAC2, UBALD1, UBALD2, UBAP2L, UBB, UBC, UBE2A, UBE2B, UBE2C, UBE2D1, UBE2D2, UBE2D3, UBE2D4, UBE2E1, UBE2E2, UBE2E3, UBE2F, UBE2F-SCLY, UBE2G1, UBE2G2, UBE2H,
UBE2I, UBE2J1, UBE2J2, UBE2K, UBE2L5, UBE2L6, UBE2M, UBE2N, UBE2O, UBE2Q1, UBE2Q2, UBE2QL1, UBE2R2, UBE2S, UBE2V1, UBE2V2, UBE2W, UBE2Z, UBE3A, UBE3B, UBE3C, UBE3D, UBE4B, UBFD1, UBIAD1,
UBL3, UBL4A, UBL5, UBL7, UBN1, UBOX5, UBP1, UBQLN1, UBQLN2, UBQLN4, UBR1, UBR2, UBR3, UBR4, UBR5, UBR7, UBTD1, UBTD2, UBTF, UBXN1, UBXN10, UBXN2A, UBXN2B, UBXN4, UBXN6,
UBXN7, UCHL3, UCHL5, UCK1, UCK2, UCKL1, UCP2, UEVLD, UFC1, UFD1, UFL1, UFSP1, UFSP2, UGCG, UGDH, UGGT1, UGGT2, UGP2, UGT8, UHMK1, UHRF1, UHRF2, UIMC1, ULBP1, ULBP2,
ULBP3, ULK1, ULK2, ULK3, ULK4, UMAD1, UMPS, UNC119, UNC119B, UNC13A, UNC13B, UNC13D, UNC45A, UNC45B, UNC50, UNC5A, UNC5B, UNC5C, UNC5D, UNC79, UNC80, UNC93A, UNC93B1, UNG, UNK,
UNKL, UPF1, UPF3A, UPF3B, UPK2, UPP1, UPP2, UPRT, UQCC1, UQCC2, UQCC4, UQCC5, UQCC6, UQCR10, UQCR11, UQCRB, UQCRC1, UQCRH, UQCRQ, URB1, URB2, URGCP, URGCP-MRPS24, URM1, UROD,
UROS, USB1, USE1, USF1, USF2, USH1G, USHBP1, USO1, USP1, USP10, USP12, USP13, USP14, USP15, USP16, USP17L18, USP19, USP2, USP20, USP21, USP22, USP24, USP25, USP27X, USP28,
USP3, USP30, USP31, USP33, USP34, USP35, USP36, USP37, USP38, USP39, USP4, USP40, USP42, USP44, USP45, USP46, USP47, USP48, USP49, USP5, USP53, USP54, USP6NL, USP7, USP8,
USP9X, USPL1, UST, UTP15, UTP20, UTP23, UTP25, UTP3, UTP4, UTP6, UTRN, UTS2B, UVRAG, UVSSA, UXS1, VAC14, VAMP1, VAMP2, VAMP3, VAMP4, VAMP7, VAMP8, VANGL1, VAPA, VARS1,
VARS2, VASH1, VASH2, VASN, VASP, VAT1, VAV2, VAV3, VAX1, VCF2, VCL, VCP, VCPIP1, VCPKMT, VDAC1, VDAC2, VDAC3, VEGFA, VEGFB, VEGFC, VENTX, VEPH1, VEZF1, VEZT, VGF,
VGLL2, VGLL3, VGLL4, VHL, VILL, VIM, VIPAS39, VIPR1, VIRMA, VKORC1, VKORC1L1, VMA12, VMA22, VMAC, VOPP1, VPREB3, VPS11, VPS13B, VPS13C, VPS13D, VPS16, VPS18, VPS25, VPS26A, VPS26B,
VPS26C, VPS28, VPS29, VPS33A, VPS33B, VPS35, VPS35L, VPS36, VPS37A, VPS37C, VPS37D, VPS39, VPS45, VPS4A, VPS4B, VPS50, VPS51, VPS52, VPS54, VPS72, VPS8, VPS9D1, VRK1, VRK2, VRK3,
VRTN, VSIG10, VSIG8, VSIR, VSNL1, VSTM2A, VSTM2B, VSTM2L, VSTM4, VSTM5, VTA1, VTCN1, VTI1A, VTI1B, VTN, VWA1, VWA5A, VWA5B1, VWA5B2, VWA7, VWA8, VWCE, VWDE, WAC, WAPL,
WARS1, WARS2, WASF2, WASHC2A, WASHC2C, WASHC5, WASL, WBP1L, WBP2, WBP4, WDCP, WDFY1, WDFY3, WDHD1, WDPCP, WDR1, WDR11, WDR13, WDR17, WDR18, WDR19, WDR20, WDR24, WDR25, WDR26,
WDR27, WDR3, WDR31, WDR33, WDR35, WDR36, WDR37, WDR38, WDR4, WDR41, WDR43, WDR44, WDR45, WDR45B, WDR47, WDR48, WDR5, WDR53, WDR54, WDR55, WDR59, WDR5B, WDR6, WDR62, WDR7,
WDR70, WDR73, WDR75, WDR76, WDR81, WDR82, WDR83, WDR83OS, WDR87, WDR89, WDR90, WDR91, WDR93, WDSUB1, WDTC1, WEE1, WFDC3, WFS1, WHAMM, WHR1, WHRN, WIF1, WIPF1, WIPF2, WIPF3,
WIPI1, WIPI2, WIZ, WLS, WNK1, WNK2, WNK3, WNK4, WNT1, WNT10A, WNT10B, WNT11, WNT2B, WNT3A, WNT5A, WNT5B, WNT7B, WNT9A, WRAP53, WRAP73, WRN, WRNIP1, WSB1, WSB2, WSCD1,
WSCD2, WT1, WTIP, WWC1, WWC2, WWC3, WWOX, WWP1, WWP2, WWTR1, XAB2, XAF1, XBP1, XIAP, XK, XKR4, XKR6, XKR8, XKR9, XPA, XPC, XPNPEP1, XPNPEP3, XPO1, XPO4,
XPO5, XPO6, XPO7, XPOT, XPR1, XRCC3, XRCC4, XRCC5, XRCC6, XRN1, XRN2, XRRA1, XTBD1, XXYLT1, XYLB, YAE1, YAF2, YAP1, YARS1, YBEY, YBX1, YBX2, YBX3, YDJC, YES1,
YIF1A, YIF1B, YIPF2, YIPF3, YIPF5, YIPF6, YIPF7, YJU2, YKT6, YLPM1, YME1L1, YOD1, YPEL1, YPEL2, YPEL5, YRDC, YTHDC1, YTHDC2, YTHDF1, YTHDF2, YTHDF3, YWHAB, YWHAE, YWHAG, YWHAH,
YWHAZ, YY1, YY1AP1, ZAR1, ZAR1L, ZBED1, ZBED11, ZBED4, ZBED5, ZBED6, ZBED8, ZBED8L, ZBTB1, ZBTB12, ZBTB14, ZBTB16, ZBTB17, ZBTB18, ZBTB2, ZBTB20, ZBTB21, ZBTB22, ZBTB24, ZBTB25, ZBTB26,
ZBTB3, ZBTB33, ZBTB34, ZBTB35, ZBTB37, ZBTB38, ZBTB39, ZBTB4, ZBTB41, ZBTB42, ZBTB43, ZBTB44, ZBTB45, ZBTB46, ZBTB47, ZBTB48, ZBTB49, ZBTB5, ZBTB6, ZBTB7A, ZBTB7B, ZBTB8A, ZBTB9, ZC2HC1A, ZC2HC1C,
ZC3H10, ZC3H11A, ZC3H11D, ZC3H12A, ZC3H12C, ZC3H13, ZC3H14, ZC3H15, ZC3H18, ZC3H3, ZC3H4, ZC3H6, ZC3H7A, ZC3H7B, ZC3HAV1, ZC3HAV1L, ZC3HC1, ZC4H2, ZCCHC10, ZCCHC12, ZCCHC14, ZCCHC17, ZCCHC18, ZCCHC2, ZCCHC24,
ZCCHC4, ZCCHC7, ZCCHC8, ZCCHC9, ZCRB1, ZCWPW1, ZCWPW2, ZDHHC1, ZDHHC12, ZDHHC13, ZDHHC14, ZDHHC16, ZDHHC17, ZDHHC18, ZDHHC2, ZDHHC20, ZDHHC21, ZDHHC22, ZDHHC23, ZDHHC24, ZDHHC3, ZDHHC4, ZDHHC5, ZDHHC6, ZDHHC7,
ZDHHC8, ZEB1, ZEB2, ZER1, ZFAND1, ZFAND2A, ZFAND3, ZFAND4, ZFAND5, ZFAND6, ZFAT, ZFC3H1, ZFHX2, ZFHX4, ZFP1, ZFP14, ZFP2, ZFP30, ZFP36, ZFP36L1, ZFP36L2, ZFP37, ZFP62, ZFP64, ZFP69,
ZFP69B, ZFP82, ZFP90, ZFPL1, ZFPM1, ZFPM2, ZFR, ZFR2, ZFTA, ZFTRAF1, ZFX, ZFYVE1, ZFYVE16, ZFYVE21, ZFYVE26, ZFYVE28, ZFYVE9, ZGPAT, ZGRF1, ZHX1, ZHX1-C8orf76, ZHX2, ZHX3, ZIC1, ZIC2,
ZIC4, ZKSCAN1, ZKSCAN2, ZKSCAN3, ZKSCAN4, ZKSCAN5, ZKSCAN7, ZKSCAN8, ZMAT3, ZMAT4, ZMAT5, ZMIZ1, ZMIZ2, ZMPSTE24, ZMYM2, ZMYM4, ZMYM5, ZMYND11, ZMYND12, ZMYND15, ZMYND19, ZMYND8, ZNF10, ZNF100, ZNF101,
ZNF106, ZNF107, ZNF112, ZNF114, ZNF117, ZNF12, ZNF121, ZNF133, ZNF136, ZNF138, ZNF14, ZNF140, ZNF142, ZNF143, ZNF146, ZNF148, ZNF160, ZNF165, ZNF169, ZNF174, ZNF175, ZNF177, ZNF18, ZNF180, ZNF181,
ZNF182, ZNF184, ZNF189, ZNF19, ZNF195, ZNF197, ZNF200, ZNF202, ZNF205, ZNF207, ZNF212, ZNF213, ZNF215, ZNF217, ZNF219, ZNF223, ZNF226, ZNF227, ZNF230, ZNF232, ZNF233, ZNF235, ZNF236, ZNF239, ZNF24,
ZNF248, ZNF250, ZNF253, ZNF254, ZNF260, ZNF263, ZNF264, ZNF266, ZNF267, ZNF268, ZNF274, ZNF276, ZNF277, ZNF280A, ZNF280C, ZNF280D, ZNF282, ZNF286A, ZNF286B, ZNF287, ZNF292, ZNF296, ZNF3, ZNF30, ZNF300,
ZNF302, ZNF311, ZNF316, ZNF318, ZNF319, ZNF32, ZNF321P, ZNF324B, ZNF326, ZNF333, ZNF335, ZNF337, ZNF34, ZNF343, ZNF345, ZNF346, ZNF35, ZNF354A, ZNF354B, ZNF358, ZNF362, ZNF367, ZNF37A, ZNF383, ZNF384,
ZNF385A, ZNF385D, ZNF391, ZNF394, ZNF395, ZNF396, ZNF397, ZNF398, ZNF407, ZNF408, ZNF41, ZNF410, ZNF414, ZNF416, ZNF420, ZNF423, ZNF425, ZNF426, ZNF43, ZNF431, ZNF432, ZNF433, ZNF436, ZNF438, ZNF440,
ZNF441, ZNF442, ZNF445, ZNF449, ZNF45, ZNF451, ZNF460, ZNF461, ZNF462, ZNF467, ZNF469, ZNF48, ZNF480, ZNF483, ZNF485, ZNF486, ZNF487, ZNF488, ZNF490, ZNF491, ZNF493, ZNF496, ZNF497, ZNF500, ZNF501,
ZNF503, ZNF506, ZNF507, ZNF510, ZNF511, ZNF511-PRAP1, ZNF512B, ZNF513, ZNF514, ZNF517, ZNF518A, ZNF518B, ZNF521, ZNF524, ZNF526, ZNF529, ZNF530, ZNF532, ZNF536, ZNF541, ZNF543, ZNF544, ZNF546, ZNF548, ZNF549,
ZNF551, ZNF552, ZNF554, ZNF555, ZNF557, ZNF558, ZNF559, ZNF561, ZNF562, ZNF563, ZNF564, ZNF565, ZNF566, ZNF567, ZNF569, ZNF57, ZNF570, ZNF572, ZNF573, ZNF574, ZNF575, ZNF576, ZNF579, ZNF580, ZNF581,
ZNF583, ZNF584, ZNF585B, ZNF587B, ZNF589, ZNF592, ZNF593, ZNF594, ZNF596, ZNF598, ZNF600, ZNF606, ZNF607, ZNF608, ZNF609, ZNF611, ZNF614, ZNF615, ZNF616, ZNF618, ZNF619, ZNF621, ZNF622, ZNF623, ZNF626,
ZNF627, ZNF628, ZNF629, ZNF630, ZNF639, ZNF641, ZNF644, ZNF646, ZNF649, ZNF653, ZNF654, ZNF655, ZNF66, ZNF662, ZNF664, ZNF668, ZNF669, ZNF670, ZNF670-ZNF695, ZNF672, ZNF674, ZNF675, ZNF681, ZNF682, ZNF688,
ZNF689, ZNF691, ZNF692, ZNF695, ZNF696, ZNF697, ZNF699, ZNF7, ZNF70, ZNF700, ZNF703, ZNF704, ZNF706, ZNF707, ZNF708, ZNF709, ZNF71, ZNF710, ZNF713, ZNF717, ZNF721, ZNF724, ZNF732, ZNF737, ZNF74,
ZNF740, ZNF746, ZNF747, ZNF749, ZNF75A, ZNF75D, ZNF76, ZNF761, ZNF763, ZNF764, ZNF765, ZNF768, ZNF77, ZNF770, ZNF771, ZNF773, ZNF774, ZNF775, ZNF778, ZNF780A, ZNF781, ZNF782, ZNF783, ZNF785, ZNF786,
ZNF787, ZNF788P, ZNF789, ZNF79, ZNF790, ZNF791, ZNF792, ZNF799, ZNF8, ZNF800, ZNF804B, ZNF805, ZNF808, ZNF81, ZNF816, ZNF821, ZNF823, ZNF827, ZNF83, ZNF830, ZNF836, ZNF839, ZNF84, ZNF841, ZNF843,
ZNF845, ZNF846, ZNF85, ZNF850, ZNF852, ZNF860, ZNF862, ZNF875, ZNF878, ZNF879, ZNF888, ZNF891, ZNF92, ZNF93, ZNFX1, ZNHIT1, ZNHIT2, ZNHIT3, ZNHIT6, ZNRD2, ZNRF1, ZNRF2, ZNRF3, ZPR1, ZRANB3,
ZRSR2, ZSCAN12, ZSCAN2, ZSCAN21, ZSCAN22, ZSCAN25, ZSCAN26, ZSCAN29, ZSCAN30, ZSCAN31, ZSCAN32, ZSCAN5A, ZSCAN9, ZSWIM1, ZSWIM3, ZSWIM4, ZSWIM5, ZSWIM6, ZSWIM7, ZSWIM8, ZSWIM9, ZUP1, ZW10, ZWILCH, ZXDC,
ZYG11A, ZYG11B, ZYX, ZZEF1, ZZZ3
